# Thex_459, allen brain

Organism: Homo sapiens
Source: Human Reference Atlas ASCT+B tables
Organ: allen brain
References: Siletti, Kimberly et al. 2022. "Transcriptomic diversity of cell types across the adult human brain." bioRxiv. https://doi.org/10.1101/2022.10.12.511898; https://doi.org/10.1101/2022.10.12.511898

Gene markers (3):
MCUB RNF220 SLITRK6

Located in: gray matter of forebrain
